# homologous chromosome segregation

Organism: Macaca mulatta
Source: Gene Ontology annotations
Aspect: biological process
Evidence codes: IBA biological aspect of ancestor

The cell cycle process in which replicated homologous chromosomes are organized and then physically separated and apportioned to two sets during the first division of the meiotic cell cycle. Each replicated chromosome, composed of two sister chromatids, aligns at the cell equator, paired with its homologous partner; this pairing off, referred to as synapsis, permits genetic recombination. One homolog (both sister chromatids) of each morphologic type goes into each of the resulting chromosome sets.

Genes annotated directly (3):
- PTTG1 (PTTG1 regulator of sister chromatid separation, securin): involved in, IBA
- SGO1 (shugoshin 1): involved in, IBA
- SGO2 (shugoshin 2): involved in, IBA

Further genes annotated to more specific terms (34):
- RNF212 (ring finger protein 212)
- MEIOC (meiosis specific with coiled-coil domain)
- MEIOB (meiosis specific with OB-fold)
- RNF212B (ring finger protein 212B)
- TEX15 (testis expressed 15, meiosis and synapsis associated)
- TEX11 (testis expressed 11)
- MEI4 (meiotic double-stranded break formation protein 4)
- IHO1 (interactor of HORMAD1 1)
- LOC716070
- SHOC1 (shortage in chiasmata 1)
- TEX12 (testis expressed 12)
- TERB1 (telomere repeat binding bouquet formation protein 1)
- MAJIN (membrane anchored junction protein)
- TERB2 (telomere repeat binding bouquet formation protein 2)
- SIRT7 (sirtuin 7)
- MSH5 (mutS homolog 5)
- SYCE1L (synaptonemal complex central element protein 1 like)
- SYCE1 (synaptonemal complex central element protein 1)
- BAG6 (BAG cochaperone 6)
- C7H14orf39 (chromosome 7 C14orf39 homolog)
- SYCP1 (synaptonemal complex protein 1)
- PSMC3IP (PSMC3 interacting protein)
- SUN1 (Sad1 and UNC84 domain containing 1)
- KASH5 (KASH domain containing 5)
- HORMAD1 (HORMA domain containing 1)
- ZWINT (ZW10 interacting kinetochore protein)
- FBXO47 (F-box protein 47)
- HORMAD2 (HORMA domain containing 2)
- SPATA22 (spermatogenesis associated 22)
- C1H1orf146 (chromosome 1 C1orf146 homolog)
- TRIP13 (thyroid hormone receptor interactor 13)
- SYCE3 (synaptonemal complex central element protein 3)
- LOC703593
- FARSA (phenylalanyl-tRNA synthetase subunit alpha)

Identifier: GO:0045143
Synonyms: meiosis I, chromosome segregation
Parent terms: is a meiotic chromosome segregation; part of meiosis I
Child terms with annotated genes: homologous chromosome pairing at meiosis (32); meiotic metaphase I homologous chromosome alignment (1); chromosome localization to nuclear envelope involved in homologous chromosome segregation (6)
